GO term: fungal-type vacuole lumen
Species: Candida tropicalis MYA-3404
Database: Gene Ontology annotations
Description: The volume enclosed within the vacuolar membrane of a vacuole, the shape of which correlates with cell cycle phase. An example of this structure is found in Saccharomyces cerevisiae.
Identifier: GO:0000328
Synonyms: lumen of vacuole with cell cycle-correlated morphology
Parent terms: is a vacuolar lumen; part of fungal-type vacuole
Aspect: cellular component
Evidence codes: IEA electronic annotation

Genes annotated directly (1):
- CTRG_05951 (uncharacterized protein): located in, IEA
